Pathway: Urokinase-type plasminogen activator (uPA) and uPAR-mediated signaling
Species: Rattus norvegicus
Database: NCI-Nature Pathway Interaction Database, Enrichment Map gene sets
Note: members projected from human orthologs

Genes (36):
- Plg (plasminogen)
- Fga (fibrinogen alpha chain)
- Plau (plasminogen activator, urokinase)
- Elane (elastase, neutrophil expressed)
- Pdgfrb (platelet derived growth factor receptor beta)
- Hgf (hepatocyte growth factor)
- Serpine1 (serpin family E member 1)
- Itgam (integrin subunit alpha M)
- Fgb (fibrinogen beta chain)
- Fn1 (fibronectin 1)
- Itgb1 (integrin subunit beta 1)
- Vtn (vitronectin)
- Mmp12 (matrix metallopeptidase 12)
- Fpr1 (formyl peptide receptor 1)
- Itga5 (integrin subunit alpha 5)
- Gpld1 (glycosylphosphatidylinositol specific phospholipase D1)
- Tgfb1 (transforming growth factor, beta 1)
- Bcar1 (BCAR1 scaffold protein, Cas family member)
- Src (SRC proto-oncogene, non-receptor tyrosine kinase)
- Fgg (fibrinogen gamma chain)
- Vldlr (very low density lipoprotein receptor)
- Fpr2 (formyl peptide receptor 2)
- Crk (CRK proto-oncogene, adaptor protein)
- Egfr (epidermal growth factor receptor)
- Mmp13 (matrix metallopeptidase 13)
- Itga3 (integrin subunit alpha 3)
- Ctrc (chymotrypsin C)
- Klk4 (kallikrein-related peptidase 4)
- Itgb2 (integrin subunit beta 2)
- Fpr3 (formyl peptide receptor 3)
- Mmp9 (matrix metallopeptidase 9)
- Rac1 (Rac family small GTPase 1)
- Mmp3 (matrix metallopeptidase 3)
- Ctsg (cathepsin G)
- Itgav (integrin subunit alpha V)
- Lrp1 (LDL receptor related protein 1)
